# gene expression

Organism: Homo sapiens
Source: Gene Ontology annotations
Aspect: biological process
Further genes annotated only to more specific terms: 2536
Evidence codes: IDA direct assay; IEA electronic annotation; IMP mutant phenotype; ISO sequence orthology

The process in which a gene's sequence is converted into a mature gene product (protein or RNA). This includes the production of an RNA transcript and its processing, as well as translation and maturation for protein-coding genes.

Genes annotated directly (12):
- HESX1 (HESX homeobox 1): acts upstream of or within, IMP (part of regulation of neuron differentiation; part of neuron fate commitment) PMID:28972157
- SIX3 (SIX homeobox 3): acts upstream of or within, IMP (part of regulation of neuron differentiation; part of neuron fate commitment) PMID:28972157
- ENPP1 (ectonucleotide pyrophosphatase/phosphodiesterase 1): involved in, IDA PMID:28592560
- GOLPH3 (golgi phosphoprotein 3): involved in, IMP PMID:23500462
- ANGPT2 (angiopoietin 2): acts upstream of or within, IDA PMID:28179430
- FBN1 (fibrillin 1): involved in, IEA; ISO (has input CCN3) PMID:20182440
- UMOD (uromodulin): acts upstream of or within, IMP PMID:20172860
- ABCC6 (ATP binding cassette subfamily C member 6): involved in, IDA PMID:28592560
- NOX4 (NADPH oxidase 4): involved in, IMP PMID:23144758
- PSAP (prosaposin): acts upstream of or within negative effect, IDA (has input GRN) PMID:27356620; IMP (has input GRN) PMID:27356620
- KCNJ1 (potassium inwardly rectifying channel subfamily J member 1): acts upstream of or within, IDA PMID:21081491
- PDGFB (platelet derived growth factor subunit B): involved in, IDA PMID:16530387

Genes annotated directly: involved in, IEA (84):
- PRICKLE1 (prickle planar cell polarity protein 1)
- DLX3 (distal-less homeobox 3)
- RBM14 (RNA binding motif protein 14)
- JUNB (JunB proto-oncogene, AP-1 transcription factor subunit)
- NKX2-1 (NK2 homeobox 1)
- SOX9 (SRY-box transcription factor 9)
- FOXP2 (forkhead box P2)
- MYD88 (MYD88 innate immune signal transduction adaptor)
- KLHL3 (kelch like family member 3)
- CHD2 (chromodomain helicase DNA binding protein 2)
- DALRD3 (DALR anticodon binding domain containing 3)
- COL3A1 (collagen type III alpha 1 chain)
- ZIC1 (Zic family zinc finger 1)
- RHBDF2 (rhomboid 5 homolog 2)
- PLEC (plectin)
- DIS3L (DIS3 like exosome 3'-5' exoribonuclease)
- EOMES (eomesodermin)
- TSSK1B (testis specific serine kinase 1B)
- LPAR3 (lysophosphatidic acid receptor 3)
- PTGDS (prostaglandin D2 synthase)
- PRDM1 (PR/SET domain 1)
- BLOC1S6 (biogenesis of lysosomal organelles complex 1 subunit 6)
- EDN1 (endothelin 1)
- TNFRSF1A (TNF receptor superfamily member 1A)
- TUBA1A (tubulin alpha 1a)
- CUL4B (cullin 4B)
- GATA6 (GATA binding protein 6)
- NFKB1 (nuclear factor kappa B subunit 1)
- NFIB (nuclear factor I B)
- RIGI (RNA sensor RIG-I)
- HDAC3 (histone deacetylase 3)
- TFAP2B (transcription factor AP-2 beta)
- CTNNBL1 (catenin beta like 1)
- ECE1 (endothelin converting enzyme 1)
- PVALB (parvalbumin)
- SIX1 (SIX homeobox 1)
- MECP2 (methyl-CpG binding protein 2)
- KLF4 (KLF transcription factor 4)
- REN (renin)
- TAF10 (TATA-box binding protein associated factor 10)
- TBR1 (T-box brain transcription factor 1)
- SOX4 (SRY-box transcription factor 4)
- PCF11 (PCF11 cleavage and polyadenylation factor subunit)
- ANKH (ANKH inorganic pyrophosphate transport regulator)
- MAFB (MAF bZIP transcription factor B)
- BMP2 (bone morphogenetic protein 2)
- NPC1 (NPC intracellular cholesterol transporter 1)
- CUL3 (cullin 3)
- IL17A (interleukin 17A)
- CELF3 (CUGBP Elav-like family member 3)
- ZIC3 (Zic family zinc finger 3)
- EXOSC3 (exosome component 3)
- NOTCH1 (notch receptor 1)
- DDIT3 (DNA damage inducible transcript 3)
- GTF2B (general transcription factor IIB)
- RASAL2 (RAS protein activator like 2)
- IL33 (interleukin 33)
- TRAF3IP2 (TRAF3 interacting protein 2)
- TNFSF13B (TNF superfamily member 13b)
- EDNRA (endothelin receptor type A)
- HADHB (hydroxyacyl-CoA dehydrogenase trifunctional multienzyme complex subunit beta)
- CERS2 (ceramide synthase 2)
- BLOC1S5 (biogenesis of lysosomal organelles complex 1 subunit 5)
- EDNRB (endothelin receptor type B)
- BMP4 (bone morphogenetic protein 4)
- NOG (noggin)
- BAP1 (BRCA1 associated deubiquitinase 1)
- SLC3A1 (solute carrier family 3 member 1)
- SLC1A1 (solute carrier family 1 member 1)
- AP3B1 (adaptor related protein complex 3 subunit beta 1)
- CHRD (chordin)
- VPS54 (VPS54 subunit of GARP complex)
- WNK4 (WNK lysine deficient protein kinase 4)
- IKBKE (inhibitor of nuclear factor kappa B kinase subunit epsilon)
- SMAD3 (SMAD family member 3)
- STAT6 (signal transducer and activator of transcription 6)
- RXRA (retinoid X receptor alpha)
- GRHL3 (grainyhead like transcription factor 3)
- ATF2 (activating transcription factor 2)
- IWS1 (interacts with SUPT6H, CTD assembly factor 1)
- WNT3A (Wnt family member 3A)
- GATA3 (GATA binding protein 3)
- DDX17 (DEAD-box helicase 17)
- NFKBIZ (NFKB inhibitor zeta)

Identifier: GO:0010467
Parent terms: is a macromolecule biosynthetic process
Child terms with annotated genes: RNA-templated transcription (4); cytokine production (21); production of molecular mediator of immune response (43); DNA-templated transcription (490); RNA processing (1071); mRNA export from nucleus (71); protein maturation (562); mitochondrial gene expression (151); protein biosynthetic process (466)
